Factor: BCORL1 (BCL6 corepressor like 1)
Species: Homo sapiens
Database: ChIP-Atlas target genes
Method: ChIP-seq peaks within 1 kb of the transcription start site, averaged over public experiments; at most 1,000 genes are listed

Genes ranked by mean peak score (1000):
KDF1, CLTCL1, ACBD7, PLCG2, SNAP29, PI4KA, ABLIM3, MPHOSPH6, SNX30, GPD1L, MATCAP2, IMMP2L, RHOV, PINK1, ZNF862, CDR2L, UNC93B1, TNFRSF21, PELI3, SGK3, TCF7, PHC2, GRIK4, BBLN, TMEM86A,
C1orf159, SLC25A24, AHCYL2, TRIM58, COTL1, ATP6V0E2, CIZ1, DNM1, YPEL1, MAP3K6, RAB3B, CELSR2, RADIL, SYT7, SNX18, ATP13A2, CCNYL1, TP53BP2, MYO5A, ATXN7L1, FOXP4, TRNP1, PAQR8, SLC27A4, GALNT1,
H6PD, YBX1, DEPTOR, VPS13D, B4GALNT1, DGCR6L, ITSN1, CRYZL1, ZNF277, DOCK4, CLSPN, KANSL1, GNAZ, ECE1, LPIN2, GCH1, LDLRAP1, ADCK2, ZNF318, GLB1L2, SLC30A3, ZDHHC18, NBPF1, RPS6KA1, TFEB,
SEMA3F, RBM43, PCBP3, PLEKHO1, KIAA0513, TIGD3, CAMTA1, GMDS, TMPPE, GLB1, PPM1J, SPDYE14, SPDYE10, TMEM160, SEMA4B, LZTR1, PACSIN2, PAQR7, SDF2L1, MLXIPL, CCSER2, PLEKHH2, ZNF775, RRAD, GPR161,
VPS37D, MAGI3, RHEB, CASTOR2, TARBP1, DGCR2, IFFO2, FKBP5, USP28, EPC2, ZNF74, EPHX1, UBE2L3, SPSB3, NALF1, CDON, QSOX1, MAP3K14, MOSPD3, MAPK1, ERRFI1, SLC2A8, EML5, PXYLP1, RELL1,
NMNAT3, DRC4, DBNDD1, RHBDF2, PACSIN3, PITX3, SLX9, PACC1, C1orf216, IDH2, DLX1, GDPD5, LPCAT1, COMT, POMT2, GSTZ1, YPEL2, PDXDC1, LOC389199, AFAP1, AIF1L, STRIP2, GNG7, DENND3, RPS8,
FUCA1, PLLP, MAN1C1, PPM1L, GPR157, TOP3B, CPNE5, HOMER3, SLC10A4, DYNC2I2, NUDT8, MTMR12, CAPN2, SPTAN1, LIMD2, BAIAP2L1, RMC1, MYBL1, KIF21B, MPP3, GPN3, FAM216A, DMTN, ACTR3B, NUAK2,
KANK3, OAF, SPMIP4, DEGS1, SLC35B4, SLC45A3, MICAL3, FAM20B, WDTC1, HIC2, KLHL23, DAP, KMT2A, SORBS3, SNAI3, GPC5, CITED4, TES, LINC02210-CRHR1, TMEM109, EHD4, STK17A, LIN9, C22orf39, PRELID3B,
LPGAT1, SMURF1, SLC35E1, CAV2, FOXO6, RNF169, C1QL1, TOR1B, CHAF1B, SLC71A2, NPHP3, C17orf58, GAA, SANBR, ZNF709, BMP8A, BCAR1, HLA-C, IRAK2, OSBPL6, TRUB2, COQ4, ZNF786, CFDP1, HECA,
PGD, EFR3B, NEIL2, PRKAG2, TEX2, C2CD2, SDC3, CCDC110, RCAN1, UST, BID, AMZ2, LYST, CPNE2, ENGASE, EML6, SRF, AMIGO1, DNPH1, HABP4, SLC29A1, PDP1, MAPK9, SEPTIN9, BRD3OS,
FAM107B, RRAS2, MRPL40, HIRA, KIF1B, SH3BGR, LCA5L, NRXN2, TNFRSF1B, PPM1F, FNDC5, SERINC2, SLC71A3P, DOCK6, FANCE, CDHR2, BMP8B, SCN1B, PIK3C2B, EPHB6, TTC36, TMEM25, TPRG1L, CASP2, CXADR,
BCR, KCNQ4, SLC2A1, UHRF1, POFUT2, FAM78A, ST3GAL5, RAB32, BCAP29, PHF10, TENT5B, PELI1, KCNJ11, CSK, HSPG2, SLC12A7, CTSB, ETV5, RHOBTB2, LRRC73, NEK7, RNASEH2C, ANKRD36C, RHBDF1, TBC1D8,
USP13, INF2, LIMS1, MAP7D3, PRXL2B, PLEKHG4, ACAP2, RABGAP1L, CTNNBIP1, KAT6B, SOD2, ARL8A, ST3GAL3, DOK4, CCDC102A, RELN, PPARD, HTT, LRFN1, MEGF9, EPB41, MXRA7, RRAS, WDR87, SIPA1L3,
AFF1, NRGN, TIRAP, PHF19, CDC42BPA, RTL10, NTAN1, GNB1L, PTK7, TBC1D2B, LIFR, FGFR4, HIP1, ATP7B, ALG11, SAYSD1, STX1A, ELAPOR2, NOTCH2NLA, USP31, CDCA7, PTPDC1, P4HA2, MLYCD, TRIM62,
TMEM54, IL17RD, FAM76A, URGCP, ABCA3, MICAL2, FYN, URGCP-MRPS24, SLC27A1, ASB13, TM7SF3, TEAD3, CHSY1, RASGEF1C, FBXO27, C1orf198, UNC13B, PRKN, PACRG, NRBP1, RASL11B, PTCH2, NHSL3, PIGC, GINM1,
LGR4, CLIC4, TWSG1, ZNF670, ARHGEF10, YBEY, MCM3AP, ELOVL7, LARGE2, SAC3D1, LRP11, FZD4, SEMA7A, SSRP1, FEZ2, LIMK1, FAM171A2, CYLD, POMGNT2, SEZ6L2, ASPHD1, TMEM123, NOTCH2NLC, ALDH4A1, IMPDH1,
CLIP2, GRHL1, CNIH4, KLHL25, DGCR8, SET, ARID5A, RASSF8, MGRN1, PPP2R5B, ZDHHC8, KIAA1958, HSDL2-AS1, UBTD2, HTR7, ARSB, ZNF324B, ENDOV, MTR, WHRN, DYNLT1, MAP3K20, IL13RA1, BMF, GPR153,
ASAP3, PLOD1, RTN4R, RIMS3, MAEL, ILDR2, KLF14, IFNAR2, TTC23, LRRC28, ZNF32, LOC100287896, LIPT2, CYFIP2, SNED1, TSPAN12, SLC66A3, CDC42EP2, PXT1, KCTD20, FMNL2, B3GALT4, FKBP9, IRF1, SDCCAG8,
CEP170, DPY19L1, IGSF3, ECHDC3, GMEB1, NFKBIE, CENPN, RNPEP, FAM3C, FAM120B, ASAP2, ZNF7, WDR47, ADGRA2, ZBTB21, PPIL2, RGS2, SUMO3, E2F1, SLC35B2, SFXN4, CBFB, MAPK14, AGO4, IGF2R,
ZHX1-C8orf76, ZHX1, GAB2, SMYD3, SIMC1, LSM11, KDM4B, SPINT1, CNPY3, RAB36, GPSM2, SLC17A5, ZFYVE28, CFAP99, RASA4, CTNNB1, NADK, DGAT2, LEMD2, TIPE1, AMACR, MOCS2, PC, CCDC93, RC3H2,
KIAA1549, FAM89A, FAM13B, ART5, TEAD1, LYN, ZNF280D, TMEM50B, TACC1, PFKFB3, WDR91, IQGAP1, TRAF5, FNDC4, SLC44A1, FAM53A, ANXA5, PSMA1, PDE3B, NOP14, GRK4, SDHAF1, ERO1B, PARP1, RCAN3,
EEIG1, TLCD5, SPSB1, PDE2A, MPPE1, KLC3, DUSP14, PKNOX1, ZFYVE9, STEAP3, PLEKHA2, LINC02908, ABCA2, YWHAB, TMCC2, NOXA1, CCDC126, RNF32, PCOLCE2, NIBAN1, TMEM98, PGBD5, PPP1R35, KCNJ4, PBX4,
MAP7, ARF5, PTGFRN, NFIL3, STK10, UBE2H, TRIM24, DENND2C, POFUT4, PUS7, TUBGCP5, PPARA, FNDC11, GRK5, GNAO1, ZBTB46, RASSF5, LATS2, ZC3HAV1, COPRS, ANKRD36B, UCK2, SLC25A51, NFIB, RALGPS2,
PELI2, SYPL1, NMI, EFHD2, MGAT4A, DHRS13, ZNF248, TECPR2, CINP, AFG3L2, IL27RA, E2F2, POU3F1, DST, BEND6, FAM174C, IGFBP4, KLF7, RAPGEF2, PLAGL1, TCAF2, ATG10, GRB10, DENND11, ACOT7,
DCTD, RNF144A, PCGF1, KLF2, NBN, HMGN1, DUSP3, ZFTA, P2RX6, DENND1B, UBASH3B, CGN, ARHGAP33, KIAA0040, BTBD9, PTCD1, DLK2, CPSF4, TDRD7, FAM167A, DEXI, USP36, CLCC1, KDM7A, C6orf136,
NKD1, ZBTB18, S1PR2, IRS2, DNM2, RNF220, KAZN, FOXD2, TMEM38A, SMIM7, SLC25A1, RELT, PTPRF, RAP1GAP, PTK2, L1CAM, FBXO48, APLF, KCNC3, EPHB2, UBN2, C17orf113, NAV2, CD59, MYCL,
CAMSAP2, GRHL3, ACTN2, NT5C3B, KLHL10, TMEM181, TSLIG3C, SBF2, POLRMT, RIMBP3C, RIMBP3B, PCBD1, USP20, C9orf78, VAV2, SRPK2, MVB12A, ATP1B1, GFPT2, TANGO2, NCK2, ARVCF, SLC2A6, MOCS1, ASPHD2,
SHROOM1, SRM, TSPAN14, AP3B2, TAF4B, HEY2, FZD1, LOC102724770, DGCR6, SRD5A1, NOS1AP, POGLUT3, TONSL, HYKK, DYRK3, CSTB, ZC3H12A, MGAT5B, LMBR1, ARRDC1, PGGHG, NSD2, MAPT, NYAP1, ITPR3,
EIF4E3, SLC35F2, SYDE2, HAGH, FAHD1, NUDT4B, IL17RA, MSRA, MISO1, PURA, PHYH, TNKS2, DCUN1D1, WDR27, C6orf120, MNX1, FAM86B2, PKDCC, PARD6G, C1orf174, PTPA, CRAT, ADAMTSL4, ATP1A1, BRPF3,
PIK3CD, SNTB2, RCC1, HLA-E, SERPINB6, FSD1L, ARHGAP22, ANKRD36, TMEM191B, DRAP1, C11orf68, PLK3, ZCCHC7, MYO1D, RCC2, PTPRJ, NRBP2, ANXA6, HEYL, GPT2, RAB3IP, CTPS1, SMIM10L2A, SWI5, IDH3A,
GOLGA2, RABGEF1, PRKCD, UFD1, GNA12, CDC45, TMEM44, RPP25, PRDM2, N4BP2, SESN1, KLHL36, ENTPD8, RILPL1, TRAM2, NRF1, GALK1, VKORC1, UBE2O, AANAT, RASAL2, ARHGAP26, GAN, RELB, TSPAN5,
TMEM179B, PPP1R3E, HILPDA, EXOSC6, PKIG, NCOR2, NRROS, PFN4, FAM228B, SCAF4, FZD3, CADM4, CDH24, CAPZA2, SEMA6C, MTURN, RARA, WDSUB1, TMEM268, NOCT, TMEM158, COX5A, C3orf80, MPZL1, CEP68,
TRIM36, ADAM15, TARS3, FANCC, ZYG11A, STMN1, CASD1, TNK2, GALNT11, CHRNA5, GTF2H5, PRNP, SAPCD2, MED15, RAB4A, HTR1D, C16orf86, UROD, SNTA1, HECTD3, NOTCH2, KLF1, CSF1, SLC39A6, RUFY1,
SLC46A1, ZCCHC24, GNB5, CRTAP, IQANK1, SACK1H, RESF1, FAM184A, XYLB, RAB40B, CYB561D1, VPS13C, CD99, UNC119, STK32C, DTNB, CRKL, CCSAP, CCNQ, PPIA, SH3BGRL2, REX1BD, HGSNAT, SESN2, TMEM120A,
PDK1, SDCBP, KREMEN1, TET3, EEPD1, SPACA9, PUS1, AK8, GPR146, TTC31, NSMCE3, CCDC142, TPK1, ZNF282, ELK4, CCZ1B, ATMIN, ENDOG, QDPR, RNF11, GLIPR2, DUSP23, MATK, CCNF, SOCS1,
FAM241A, MCIDAS, GNB4, PITPNC1, PALS2, VANGL1, TADA1, DYNLT3, SF1, MTCH1, SLC25A43, DYNLL2, CTHRC1, TOR3A, NKIRAS1, KSR1, SGK1, IQGAP2, PARP16, RMND1, DCPH1, KEAP1, RASIP1, DIS3L, CLSTN1,
PXMP2, POLE, AKTIP, RAB11FIP5, DTX2, TGIF2-RAB5IF, TGIF2, ENDOD1, SLC37A3, ATP11C, WWOX, CD55, SLX1B, SLX1A, BOLA2B, BOLA2, SEL1L3, RBM48, PEX1, GTF2I, CCDC71L, TUBB2A, ACAT1, LDLRAD3, CABP1,
VASN, TRIM7, SLC66A1, PRR19, PAFAH1B3, CDK9, AKR7A2, CCDC69, PLXNA2, SLC44A2, ZSWIM5, TENT5C, ZNF517, BPHL, CEP170B, AKAP8, SPIDR, RTN4RL2, PFKL, P3H1, RPS6KA2, MAP2K1, PAXBP1, DBN1, SNX8,
NXN, SLC12A9, EPHB4, ARID3B, PI4K2A, ASNS, SLC25A33, SLC16A6, ETS2, ARSG, SLC9B2, PNPLA7, MRPL41, MTCL1, PRDM11, CREG1, ABCC1, NT5DC1, ADORA2B, PALM, PHACTR2, DLGAP3, SPR, RIMBP3, NR1D2,
SLC45A4, SLC22A15, PSEN2, IFNGR2, PUM1, EML1, TMEM192, MACROH2A1, ZBTB40, TSPAN3, AKAP1, LRATD2, FBXL13, ARMC10, ACTR5, MAP3K3, PTPRN2, CEP72, UBE2L6, CDS1, ADGRL1, SMAGP, RALGPS1, AZIN2, TTC7A
